baf-type complex
Homo sapiens, Harmonizome dataset COMPARTMENTS Text-mining Protein Localization Evidence Scores

A SWI/SNF-type complex that contains a subunit from the BAF (Brahma-Associated Factor) family. (Gene Ontology, GO_0090544)

Set type: cellular component
Association: protein-cellular component associations from automated text-mining of biomedical literature
Measurement: association by text-mining

Genes (172):
PBRM1, BANF1, ACTL6A, BRD7, ARID2, PHF10, ARID1B, ARID1A, ACTL6B, SMARCA4, DPF1, SS18L1, THBS4, SMARCA2, BCL7C, DPF3, BRD9, BCL7A, CHD7, SMARCE1, SS18, PHF8, DPF2, SMARCC1, S100A13,
MAML1, VRK1, SSX1, BRD3, CRABP1, SMARCC2, ADAMTS1, SIK1, SMARCA1, TFF1, RBP2, REST, CRABP2, RPS6KA5, HAND2, TWIST1, ASPH, RAD18, KDM1A, SMARCB1, H3-7, H3-3B, H3-3A, BRCA1, H2AC20,
H2AC19, H2AC18, BMI1, TRIM9, HDAC1, SMARCD2, CCND3, SMARCD3, DNAH8, ERCC6L, ADNP, NOTUM, TSHZ3, ZZZ3, NR3C1, RASA2, AKIRIN2, SMARCA5, PHF6, RUVBL2, H4C15, H4C14, H4C2, H4C5, H4C1,
H4C11, H4C4, H4C3, H4C12, H4C8, H4C9, H4C6, H4C13, H4C16, EPHA6, KAT14, ISYNA1, TBC1D24, CDX4, CDK2, SGK2, PIH1D1, METTL3, PRMT7, CREBBP, PRKAA2, MED7, ZMIZ1, GTF2I, GMNN,
NEUROD2, MLLT1, KAT2A, MCPH1, TP53, GNL3L, CDK6, H2BC9, H2BC26, H2BC18, H2BC5, H2BC4, H2BC7, H2BC1, CARM1, KLF1, BAP1, HDAC3, RRAD, TAX1BP1, ARID3A, CYP7A1, PNPLA3, AADAT, TAF8,
EHF, HDAC9, YY1, TBP, TADA2A, RB1, PRMT1, CD44, PRMT3, TRIM27, HIPK3, KAT2B, SOX11, BTAF1, CEBPB, SGK3, GHRL, NFIB, TADA3, KDM5A, PSMC5, BCOR, HLTF, AR, YEATS4,
XRCC6, E2F6, XPC, BAZ2A, KAT5, FOXM1, SFPQ, ETS2, VMP1, FLII, MYOD1, MTSS1, MITF, POU2F1, RELB, HDAC2, JARID2, PRC1, CDX1, MYEF2, LGALS4, CHD3
